RGMB
Homo sapiens, miEAA, miRTarBase mature

microRNAs (67):
- hsa-miR-4263
- hsa-miR-20a-5p
- hsa-miR-4703-5p
- hsa-miR-142-5p
- hsa-miR-6876-5p
- hsa-miR-936
- hsa-miR-4796-3p
- hsa-miR-3129-5p
- hsa-miR-520b-3p
- hsa-miR-5681a
- hsa-miR-3908
- hsa-miR-519d-3p
- hsa-miR-302b-3p
- hsa-miR-3609
- hsa-miR-6735-5p
- hsa-miR-106a-5p
- hsa-miR-410-3p
- hsa-miR-199a-3p
- hsa-miR-5011-5p
- hsa-miR-4789-3p
- hsa-miR-1277-5p
- hsa-miR-4766-3p
- hsa-miR-6721-5p
- hsa-miR-17-5p
- hsa-miR-199b-3p
- hsa-miR-4632-5p
- hsa-miR-548ah-5p
- hsa-miR-3942-5p
- hsa-miR-4470
- hsa-miR-30b-5p
- hsa-miR-302e
- hsa-miR-3163
- hsa-miR-302a-3p
- hsa-miR-576-5p
- hsa-miR-302c-3p
- hsa-miR-4668-5p
- hsa-miR-4436b-3p
- hsa-miR-132-5p
- hsa-miR-520e-3p
- hsa-miR-5590-3p
- hsa-miR-373-3p
- hsa-miR-3688-5p
- hsa-miR-6739-5p
- hsa-miR-520d-3p
- hsa-miR-130b-3p
- hsa-miR-520c-3p
- hsa-miR-526b-3p
- hsa-miR-6879-5p
- hsa-miR-3153
- hsa-miR-106b-5p
- hsa-miR-93-5p
- hsa-miR-302d-3p
- hsa-miR-873-5p
- hsa-miR-6856-3p
- hsa-miR-7843-5p
- hsa-miR-372-3p
- hsa-miR-222-5p
- hsa-miR-4476
- hsa-miR-520a-3p
- hsa-miR-27b-3p
- hsa-miR-3160-5p
- hsa-miR-889-3p
- hsa-miR-20b-5p
- hsa-miR-6733-5p
- hsa-miR-421
- hsa-miR-769-5p
- hsa-miR-520f-3p
